# septin cytoskeleton

Organism: Sus scrofa
Source: Gene Ontology annotations
Aspect: cellular component
Evidence codes: IEA electronic annotation

The part of the cytoskeleton (the internal framework of a cell) composed of septins and associated proteins. Includes septin cytoskeleton-associated complexes.

Genes annotated directly (1):
- MAPK6 (mitogen-activated protein kinase 6): located in, IEA

Further genes annotated to more specific terms (13):
- SEPTIN12 (septin 12)
- SEPTIN9 (septin 9)
- SEPTIN6 (septin 6)
- SEPTIN7 (septin 7)
- SEPTIN2 (septin 2)
- SEPTIN1 (septin 1)
- SEPTIN10 (septin 10)
- SEPTIN4 (septin 4)
- SEPTIN11 (septin 11)
- SEPTIN8 (septin 8)
- SEPTIN3 (septin 3)
- SEPTIN14 (septin 14)
- SEPTIN5 (septin 5)

Identifier: GO:0032156
Parent terms: is a cytoskeleton
Child terms with annotated genes: septin ring (9); septin complex (13)
